Disease: Alzheimer's disease 17
Species: Rattus norvegicus
Database: Rat Genome Database disease ontology annotations
Description: An Alzheimer's disease that is characterized by an associated with mutations in the gene TREM2.
Identifier: DOID:0110049
Synonyms: AD17; Alzheimer disease 17; Alzheimer disease 17, late onset
Parent terms: is a monogenic disease; is a Alzheimer's disease
Evidence codes: ISO sequence orthology

Genes annotated directly (1):
- Trem2 (triggering receptor expressed on myeloid cells 2): ISO from OMIM
